# D-serine transmembrane transport

Organism: Rattus norvegicus
Source: Gene Ontology annotations
Aspect: biological process
Evidence codes: IBA biological aspect of ancestor; IMP mutant phenotype; ISO sequence orthology

The process in which of D-serine, the D-enantiomer of 2-amino-3-hydroxypropanoic acid is transported across a lipid bilayer, from one side of a membrane to the other, by means of some agent such as a transporter or pore.

Genes annotated directly (2):
- Nfkbie (NFKB inhibitor epsilon): involved in, IMP PMID:16277611
- Slc7a10 (solute carrier family 7 member 10): acts upstream of or within, ISO | involved in, IBA; ISO

Identifier: GO:0042942
Parent terms: is a amino acid transmembrane transport; is a serine transport; is a D-amino acid transport; is a carboxylic acid transmembrane transport
